Organism: Homo sapiens
Source: Harmonizome dataset GAD Gene-Disease Associations
Set type: disease
Association: gene-disease associations curated from genetic association studies
Measurement: genetic association by data aggregation from genome-wide association and other genetic association studies

Genes (22):
- ARMS2 (age-related maculopathy susceptibility 2)
- CFB (complement factor B)
- CFH (complement factor H)
- CRP (C-reactive protein)
- CXCL8 (C-X-C motif chemokine ligand 8)
- EFEMP1 (EGF-like fibulin extracellular matrix protein 1)
- F13A1 (coagulation factor XIII A chain)
- F2 (coagulation factor II, thrombin)
- F5 (coagulation factor V)
- HTRA1 (HtrA serine peptidase 1)
- IL10 (interleukin 10)
- IL18 (interleukin 18)
- IL1B (interleukin 1 beta)
- IL6 (interleukin 6)
- MTHFR (methylenetetrahydrofolate reductase)
- MTR (5-methyltetrahydrofolate-homocysteine methyltransferase)
- MTRR (5-methyltetrahydrofolate-homocysteine methyltransferase reductase)
- NPHP1 (nephrocystin 1)
- RORA (RAR related orphan receptor A)
- SERPINF1 (serpin family F member 1)
- SERPING1 (serpin family G member 1)
- TLR3 (toll like receptor 3)

Gene set: choroidal neovascularization; macular degeneration
disease cluster belonging to disease group vision (Genetic Association Database)
